Organism: Macaca mulatta
Source: Gene Ontology annotations
Aspect: biological process
Evidence codes: IBA biological aspect of ancestor; IEA electronic annotation

Genes annotated directly (3):
- HNRNPA2B1 (heterogeneous nuclear ribonucleoprotein A2/B1): involved in, IEA
- SIDT1 (SID1 transmembrane family member 1): involved in, IBA
- SIDT2 (SID1 transmembrane family member 2): involved in, IEA; IBA

Further genes annotated to more specific terms (81):
- NUP93 (nucleoporin 93)
- NUP214 (nucleoporin 214)
- LOC706140 (nuclear RNA export factor 2)
- NCBP2L (nuclear cap binding protein subunit 2 like)
- XPOT (exportin for tRNA)
- TOMM20 (translocase of outer mitochondrial membrane 20)
- POM121C (POM121 transmembrane nucleoporin C)
- NUP153 (nucleoporin 153)
- ZC3H11A (zinc finger CCCH-type containing 11A)
- NUP85 (nucleoporin 85)
- PCID2 (PCI domain containing 2)
- NUP62 (nucleoporin 62)
- POLDIP3 (DNA polymerase delta interacting protein 3)
- NUP133 (nucleoporin 133)
- THOC1 (THO complex subunit 1)
- DDX39A (DExD-box helicase 39A)
- QKI (QKI, KH domain containing RNA binding)
- DDX39B (DExD-box helicase 39B)
- KPNB1 (karyopherin subunit beta 1)
- NUP88 (nucleoporin 88)
- F6W8R8
- FYTTD1 (forty-two-three domain containing 1)
- NUP107 (nucleoporin 107)
- XPO1 (exportin 1)
- NPAP1 (nuclear pore associated protein 1)
- MCM3AP (minichromosome maintenance complex component 3 associated protein)
- PNPT1 (polyribonucleotide nucleotidyltransferase 1)
- KIF5C (kinesin family member 5C)
- LOC693880
- THOC5 (THO complex subunit 5)
- THOC7 (THO complex subunit 7)
- NXF1 (nuclear RNA export factor 1)
- PHAX (phosphorylated adaptor for RNA export)
- RBM33 (RNA binding motif protein 33)
- THOC6 (THO complex subunit 6)
- ENY2 (ENY2 transcription and export complex 2 subunit)
- TOMM20L (translocase of outer mitochondrial membrane 20 like)
- NCBP1 (nuclear cap binding protein subunit 1)
- IMP3 (IMP U3 small nucleolar ribonucleoprotein 3)
- NUP98 (nucleoporin 98 and 96 precursor)
- NUP35 (nucleoporin 35)
- YTHDC1 (YTH N6-methyladenosine RNA binding protein C1)
- RBM8A (RNA binding motif protein 8A)
- FXR1 (FMR1 autosomal homolog 1)
- F6SPM3
- RAN (RAN, member RAS oncogene family)
- NCBP2 (nuclear cap binding protein subunit 2)
- FMR1 (Fragile X messenger ribonucleoprotein 1)
- SEM1 (SEM1 26S proteasome subunit)
- DDX25 (DEAD-box helicase 25)
- XPO5 (exportin 5)
- CHTOP (chromatin target of PRMT1)
- A0A1D5QZ54
- NXF3 (nuclear RNA export factor 3)
- ZC3H11D (zinc finger CCCH-type containing 11D)
- MRPL18 (mitochondrial ribosomal protein L18)
- RAE1 (ribonucleic acid export 1)
- IWS1 (interacts with SUPT6H, CTD assembly factor 1)
- EIF4E (eukaryotic translation initiation factor 4E)
- NUTF2
- ALYREF (Aly/REF export factor)
- TPR (translocated promoter region, nuclear basket protein)
- TGFBR2 (transforming growth factor beta receptor 2)
- SRSF3 (serine and arginine rich splicing factor 3)
- ZFP36L1 (ZFP36 ring finger protein like 1)
- ZFP36 (ZFP36 ring finger protein)
- GLE1 (GLE1 RNA export mediator)
- NXT1
- THOC2 (THO complex subunit 2)
- TST (thiosulfate sulfurtransferase)
- NUP188 (nucleoporin 188)
- H9H2V1
- NUP155 (nucleoporin 155)
- SLBP (stem-loop histone mRNA binding protein)
- NUP160 (nucleoporin 160)
- SNUPN (snurportin 1)
- THOC3 (THO complex subunit 3)
- NXT2
- LOC709576 (ATP-dependent RNA helicase DDX19B)
- EIF4A3 (eukaryotic translation initiation factor 4A3)
- FXR2 (FMR1 autosomal homolog 2)

GO term: RNA transport
The directed movement of RNA, ribonucleic acids, into, out of or within a cell, or between cells, by means of some agent such as a transporter or pore.
Identifier: GO:0050658
Parent terms: is a nucleic acid transport; is a establishment of RNA localization
Child terms with annotated genes: RNA import into nucleus (4); RNA export from nucleus (61); RNA import into mitochondrion (7); mRNA transport (59); rRNA transport (4); snRNA transport (4); tRNA transport (4); miRNA transport (2)
